cAMP response element binding
Sus scrofa, Gene Ontology annotations

Binding to a cyclic AMP response element (CRE), a short palindrome-containing sequence found in the promoters of genes whose expression is regulated in response to cyclic AMP.

Identifier: GO:0035497
Synonyms: cAMP-responsive element binding; CRE binding; cyclic AMP response element binding; cyclic-AMP response element binding; cyclic-AMP-responsive element binding
Parent terms: is a RNA polymerase II cis-regulatory region sequence-specific DNA binding
Aspect: molecular function
Evidence codes: IBA biological aspect of ancestor; IEA electronic annotation

Genes annotated directly (5):
- ATF2 (activating transcription factor 2): enables, IBA; IEA
- ATF7 (activating transcription factor 7): enables, IBA
- CREB1 (cAMP responsive element binding protein 1): enables, IBA; IEA
- CREB3L1 (cAMP responsive element binding protein 3 like 1): enables, IBA
- CREB3L2 (cAMP responsive element binding protein 3 like 2): enables, IBA; IEA

Genes annotated directly: enables, IEA (4):
- ATF4 (activating transcription factor 4)
- JUN (Jun proto-oncogene, AP-1 transcription factor subunit)
- JDP2 (Jun dimerization protein 2)
- HMGA2 (high mobility group AT-hook 2)
